GO term: mitochondrial intermembrane space
Species: Saccharomyces cerevisiae S288C
Database: Gene Ontology annotations
Description: The region between the inner and outer lipid bilayers of the mitochondrial envelope.
Identifier: GO:0005758
Synonyms: mitochondrial envelope lumen
Parent terms: is a organelle envelope lumen; part of mitochondrial envelope
Child terms with annotated genes: mitochondrial intermembrane space chaperone complex (5)
Aspect: cellular component
Evidence codes: EXP inferred from experiment; IBA biological aspect of ancestor; IDA direct assay; IEA electronic annotation; NAS non-traceable author statement; TAS traceable author statement

Genes annotated directly (69):
- ADK1 (adenylate kinase ADK1): located in, EXP PMID:12045196; EXP PMID:16823961; EXP PMID:22984289; IDA PMID:2850178; 1 more
- AIM32 (Aim32p): located in, IDA PMID:34461091
- ATG44 (mitofissin): is active in, IDA PMID:37192628 | located in, IEA
- ATP12 (ATP synthase complex assembly protein ATP12): located in, EXP PMID:22984289; IEA
- ATP23 (putative metalloprotease): located in, IDA PMID:17135288
- CCP1 (cytochrome-c peroxidase): located in, EXP PMID:22984289; IDA PMID:6290489; IEA
- CCS1 (copper chaperone CCS1): located in, IDA PMID:11500508; EXP PMID:22984289; TAS; IEA
- CMC1 (Cmc1p): located in, IDA PMID:19703468; EXP PMID:22984289; IEA
- CMC2 (Cmc2p): located in, IDA PMID:19703468; EXP PMID:22984289; TAS; IEA
- CMC4 (Cmc4p): is active in, IBA | located in, IDA PMID:19703468; EXP PMID:22984289; IEA
- COA4 (Coa4p): is active in, IBA | located in, IDA PMID:19703468; IDA PMID:20624914; EXP PMID:22984289; TAS; 1 more
- COA6 (Coa6p): is active in, IBA | located in, IDA PMID:22984289; TAS; IEA
- COX11 (Cox11p): located in, IDA PMID:22984289
- COX12 (cytochrome c oxidase subunit VIb): located in, IDA PMID:22984289
- COX17 (copper metallochaperone COX17): is active in, IBA | located in, EXP PMID:22984289; IDA PMID:9407107; TAS; IEA
- COX19 (Cox19p): is active in, IBA | located in, IDA PMID:12171940; EXP PMID:22984289; EXP PMID:25926683; TAS; 1 more
- COX23 (Cox23p): is active in, IDA PMID:15145942 | located in, EXP PMID:22984289; IEA
- CPR1 (peptidylprolyl isomerase CPR1): located in, EXP PMID:16823961; IDA PMID:22984289; IEA
- CUP1-1 (metallothionein CUP1-1): is active in, IDA PMID:36503220
- CUP1-2 (metallothionein CUP1-2): is active in, IDA PMID:36503220
- CYB2 (L-lactate dehydrogenase (cytochrome)): located in, EXP PMID:22984289; IDA PMID:3004948; IDA PMID:6290489; TAS; 1 more
- CYC1 (cytochrome c isoform 1): is active in, IBA | located in, EXP PMID:22984289; IDA PMID:9866716; IEA
- CYC3 (holocytochrome c synthase CYC3): located in, IDA PMID:1656231; EXP PMID:22984289; IEA
- CYC7 (cytochrome c isoform 2): is active in, IBA | located in, EXP PMID:22984289; IDA PMID:8636074; IEA
- CYT2 (cytochrome c1 heme lyase CYT2): located in, IDA PMID:7559417
- DRE2 (electron carrier DRE2): located in, IDA PMID:18625724; EXP PMID:21700214; IEA
- ERV1 (flavin-linked sulfhydryl oxidase): located in, IDA PMID:11493598; EXP PMID:22984289; TAS; IEA
- GPM1 (phosphoglycerate mutase GPM1): located in, IDA PMID:22984289; IEA
- GUT2 (glycerol-3-phosphate dehydrogenase): located in, EXP PMID:22984289; IEA
- HMF1 (putative isoleucine biosynthesis protein HMF1): located in, IDA PMID:22984289; IEA
- HOT13 (Hot13p): is active in, IBA | located in, IDA PMID:15294910; IEA
- HYR1 (peroxiredoxin HYR1): located in, IDA PMID:22984289; IEA
- ISA2 (Isa2p): located in, IDA PMID:10805735
- MCR1 (cytochrome-b5 reductase): located in, EXP PMID:22984289; IDA PMID:8001120; IEA
- MDM35 (Mdm35p): is active in, IBA | located in, IDA PMID:17095012; EXP PMID:20622808; EXP PMID:20657548; EXP PMID:22984289; 2 more
- MGM1 (dynamin-related GTPase MGM1): located in, IDA PMID:11038181; IDA PMID:12707284; EXP PMID:19752025; IEA
- MIA40 (Mia40p): is active in, IDA PMID:25451030; IBA | located in, IDA PMID:15359280; TAS
- MIX14 (Mix14p): is active in, IBA | located in, IDA PMID:17095012; EXP PMID:22984289; TAS; IEA
- MIX17 (Mix17p): located in, IDA PMID:17095012; EXP PMID:22984289; TAS; IEA
- MIX23 (Mix23p): is active in, IDA PMID:32826315 | located in, IDA PMID:22984289; IEA
- MPM1 (Mpm1p): located in, IDA PMID:22984289; IDA PMID:22993211
- MRX18 (17-beta-hydroxysteroid dehydrogenase-like protein): located in, IDA PMID:22984289; IEA
- MTF1 (RNA polymerase specificity factor): located in, IDA PMID:12270918; EXP PMID:16823961; IDA PMID:22984289; IEA
- NCE103 (carbonate dehydratase NCE103): located in, IDA PMID:22984289; IEA
- NDE1 (NADH-ubiquinone reductase (H(+)-translocating) NDE1): located in, IEA
- NDE2 (NADH-ubiquinone reductase (H(+)-translocating) NDE2): located in, IEA
- PDX3 (pyridoxamine-phosphate oxidase PDX3): located in, IDA PMID:22984289; IEA
- PET191 (Pet191p): located in, IDA PMID:22984289; IEA
- POT1 (acetyl-CoA C-acyltransferase): located in, IDA PMID:22984289; IEA
- PRD1 (metalloendopeptidase): located in, IDA PMID:8307027
- PTC5 (type 2C protein phosphatase PTC5): located in, IDA PMID:22984289; IEA
- PTC6 (type 2C protein phosphatase PTC6): located in, IDA PMID:17166847; EXP PMID:18180296; IEA
- QCR6 (ubiquinol--cytochrome-c reductase subunit 6): located in, IDA PMID:22984289
- RIB3 (3,4-dihydroxy-2-butanone-4-phosphate synthase RIB3): is active in, IBA | located in, IDA PMID:12595523; IEA
- RIB4 (lumazine synthase RIB4): is active in, IBA | located in, IDA PMID:22984289; IEA
- SDH7 (Sdh7p): located in, IEA
- SOD1 (superoxide dismutase SOD1): located in, IDA PMID:11500508; EXP PMID:22984289; IEA
- TGL2 (triglyceride lipase): located in, IDA PMID:31483742; IEA
- TIM10 (protein transporter TIM10): located in, IDA PMID:19037698; EXP PMID:22984289; TAS; IEA
- TIM12 (Tim12p): located in, EXP PMID:22984289; IEA
- TIM13 (protein translocase subunit TIM13): located in, IDA PMID:10051608; IDA PMID:10397776; NAS PMID:18706423; EXP PMID:22984289; 2 more
- TIM8 (protein transporter TIM8): located in, NAS PMID:18706423; EXP PMID:22984289; TAS; IEA
- TIM9 (protein transporter TIM9): located in, IDA PMID:19037698; EXP PMID:22984289; TAS; IEA
- TRR1 (thioredoxin-disulfide reductase TRR1): located in, IDA PMID:22984289; IEA
- TRX1 (thioredoxin TRX1): located in, IDA PMID:22984289; IEA
- UPS1 (Ups1p): is active in, IBA | located in, IDA PMID:16754953; IDA PMID:19506038; EXP PMID:26235513; IEA
- UPS2 (Ups2p): is active in, IBA | located in, IDA PMID:19506038; IEA
- UPS3 (Ups3p): is active in, IBA | located in, IDA PMID:19506038; IEA
- YNK1 (nucleoside diphosphate kinase): located in, IDA PMID:12472466; EXP PMID:16823961; EXP PMID:22984289; IEA

Genes annotated directly: located in, TAS (24):
AAC1, ACO1, ATP1, ATP2, BCS1, CIT1, COQ2, COX4, COX5A, CYT1, DLD1, HSP60, IDH1, JAC1, MIR1, OLI1, POR1, TAZ1, TIM17, TIM22, TIM23, TIM54, TOM40, YFH1

Complexes and other annotated entities (3):
- Ire1 serine/threonine-protein kinase/endoribonuclease complex: is active in, IDA PMID:35294718
- TIM9-TIM10 mitochondrial intermembrane space protein transporter complex: located in, IDA PMID:19037698
- TIM8-TIM13 mitochondrial intermembrane space protein transporter complex: located in, NAS PMID:18706423
